Gene list: macf1
Species: Homo sapiens
Database: Harmonizome dataset GeneRIF Biological Term Annotations
Description: microtubule-actin crosslinking factor 1. This gene encodes a large protein containing numerous spectrin and leucine-rich repeat (LRR) domains. The encoded protein is a member of a family of proteins that form bridges between different cytoskeletal elements. This protein facilitates actin-microtubule interactions at the cell periphery and couples the microtubule network to cellular junctions. Alternative splicing results in multiple transcript variants, but the full-length nature of some of these variants has not been determined. [provided by RefSeq, May 2013] (NCBI Entrez Gene Database, 23499)
Set type: biological term
Association: gene-biological term associations from literature-supported statements describing functions of genes
Measurement: association by literature curation

Genes (2):
GOLGA4 MACF1
